Organism: Candida tropicalis MYA-3404
Source: Gene Ontology annotations
Aspect: biological process
Evidence codes: IEA electronic annotation

Genes annotated directly (2):
- FDH1: acts upstream of or within, IEA
- CTRG_00534: acts upstream of or within, IEA

GO term: formate catabolic process
The chemical reactions and pathways resulting in the breakdown of formate, also known as methanoate, the anion HCOO- derived from methanoic (formic) acid.
Identifier: GO:0042183
Synonyms: formate breakdown; formate catabolism; formate degradation; formic acid catabolic process; formic acid catabolism
Parent terms: is a formate metabolic process; is a monocarboxylic acid catabolic process
